Organism: Homo sapiens
Source: Harmonizome dataset Roadmap Epigenomics Histone Modification Site Profiles
Set type: histone modification site profile
Association: gene-histone modification site profile associations by modification of histone near gene in cell or tissue
Measurement: histone DNA-binding by ChIP-seq

Genes (67):
- LOC100130705
- ZMAT2 (zinc finger matrin-type 2)
- RPS15A (ribosomal protein S15a)
- DISC2 (disrupted in schizophrenia 2)
- REC8 (REC8 meiotic cohesin complex component)
- MIR5047 (microRNA 5047)
- LOC100505658
- OR10AD1 (olfactory receptor family 10 subfamily AD member 1)
- MIR23AHG (miR-23a/27a/24-2 cluster host gene)
- SNORA55 (small nucleolar RNA, H/ACA box 55)
- MIR4672 (microRNA 4672)
- RPL13P5 (ribosomal protein L13 pseudogene 5)
- SLC2A9 (solute carrier family 2 member 9)
- KDM6B (lysine demethylase 6B)
- LOC100506124 (uncharacterized LOC100506124)
- RPL19P12 (ribosomal protein L19 pseudogene 12)
- GPX2 (glutathione peroxidase 2)
- SYF2 (SYF2 pre-mRNA splicing factor)
- MIR4305 (microRNA 4305)
- LOC100288637 (OTU deubiquitinase 7A pseudogene)
- GP1BA (glycoprotein Ib platelet subunit alpha)
- TMED10P1 (transmembrane p24 trafficking protein 10 pseudogene 1)
- MIR24-2 (microRNA 24-2)
- SNORD18C (small nucleolar RNA, C/D box 18C)
- MIR643 (microRNA 643)
- MIR30C1 (microRNA 30c-1)
- SNORD4B (small nucleolar RNA, C/D box 4B)
- LINC00852 (long independently transcribed non-coding RNA 852)
- CUZD1 (CUB and zona pellucida like domains 1)
- KLRA1P (killer cell lectin like receptor A1, pseudogene)
- MIR4467 (microRNA 4467)
- FAM174C (family with sequence similarity 174 member C)
- SNORA53 (small nucleolar RNA, H/ACA box 53)
- MIR142 (microRNA 142)
- LCOR (ligand dependent nuclear receptor corepressor)
- MIR103A2 (microRNA 103a-2)
- MIR23A (microRNA 23a)
- SNORD116-15 (small nucleolar RNA, C/D box 116-15)
- MIR221 (microRNA 221)
- SLFN12L (schlafen family member 12 like)
- MIR4653 (microRNA 4653)
- UQCRBP1 (ubiquinol-cytochrome c reductase binding protein pseudogene 1)
- SNORA25 (small nucleolar RNA, H/ACA box 25)
- CNTRL (centriolin)
- TNFSF13 (TNF superfamily member 13)
- SEC31B (SEC31 homolog B, COPII component)
- SNORD88A (small nucleolar RNA, C/D box 88A)
- IQCC (IQ motif containing C)
- TSSK4 (testis specific serine kinase 4)
- SNORD42A (small nucleolar RNA, C/D box 42A)
- MIR195 (microRNA 195)
- MIR103B2 (microRNA 103b-2)
- SYCE1L (synaptonemal complex central element protein 1 like)
- SCARNA27 (small Cajal body-specific RNA 27)
- ZSCAN16 (zinc finger and SCAN domain containing 16)
- SNORD66 (small nucleolar RNA, C/D box 66)
- LOC100506548
- PIK3C2B (phosphatidylinositol-4-phosphate 3-kinase catalytic subunit type 2 beta)
- MIR21 (microRNA 21)
- CYSLTR2 (cysteinyl leukotriene receptor 2)
- SNORD88B (small nucleolar RNA, C/D box 88B)
- SNORD15B (small nucleolar RNA, C/D box 15B)
- MIR27A (microRNA 27a)
- SLC23A3 (solute carrier family 23 member 3)
- SNORA60 (small nucleolar RNA, H/ACA box 60)
- POLR2C (RNA polymerase II subunit C)
- LINC00312 (long independently transcribed non-coding RNA 312)

Set: H3K36me3_CD4+ CD25+ CD127- Treg Primary Cells
